Set: ANDROSTENEDIONE
Species: Homo sapiens
Database: Harmonizome dataset DGIdb Drug Targets 2026
Link: https://dgidb.org/results?searchType=drug&searchTerms=ANDROSTENEDIONE
Set type: drug
Association: protein-drug associations by data aggregation and curation
Measurement: association by data aggregation

Genes (10):
- NPPC (natriuretic peptide C)
- HNF4A (hepatocyte nuclear factor 4 alpha)
- KLK3 (kallikrein related peptidase 3)
- CYP19A1 (cytochrome P450 family 19 subfamily A member 1)
- BAX (BCL2 associated X, apoptosis regulator)
- NR3C1 (nuclear receptor subfamily 3 group C member 1)
- RORC (RAR related orphan receptor C)
- CYP2C19 (cytochrome P450 family 2 subfamily C member 19)
- HSD17B10 (hydroxysteroid 17-beta dehydrogenase 10)
- AR (androgen receptor)
